Organism: Candida albicans SC5314
Source: Gene Ontology annotations
Aspect: biological process
Evidence codes: IEA electronic annotation

Genes annotated directly (2):
- CAALFM_CR02680WA (kinetochore-associated Ndc80 complex subunit): acts upstream of or within, IEA
- CDC5 (polo kinase): acts upstream of or within, IEA

GO term: spindle attachment to meiosis I kinetochore
The cellular process in which spindle microtubules become physically associated with the proteins making up the kinetochore complex in meiosis I. During meiosis I sister kinetochores are lying next to each other facing the same spindle pole and monopolar attachment of the chromatid to the spindle occurs.
Identifier: GO:0051455
Synonyms: attachment of spindle microtubules to kinetochore involved in homologous chromosome segregation; attachment of spindle microtubules to kinetochore involved in meiosis I
Parent terms: is a attachment of meiotic spindle microtubules to kinetochore; part of meiotic metaphase I homologous chromosome alignment
